Organism: Homo sapiens
Source: Alliance of Genome Resources disease annotations
Evidence codes: IAGP association of genotype and phenotype; IEA electronic annotation

Associated genes (1):
- DNAH5 (dynein axonemal heavy chain 5): implicated via orthology, IEA based on Dnah5 (Mmu) | implicated, IAGP

Disease: primary ciliary dyskinesia 3
A primary ciliary dyskinesia that is characterized by autosomal recessive inheritance with outer dynein arm defect, ciliary akinesia and variable occurence of situs inversus and has material basis in homozygous or compound heterozygous mutation in the DNAH5 gene on chromosome 5p15.
Identifier: DOID:0110599
Synonyms: CILD3; DNAH5-RELATED CONDITION; primary ciliary dyskinesia 3, with or without situs inversus
Parent terms: is a primary ciliary dyskinesia
